MP_INCREASED_NUMBER_OF_HEINZ_BODIES
Mus musculus, MSigDB 2026.2.Mm, Mammalian Phenotype Ontology

presence of intracellular inclusions usually attached to the red blood cell membrane, resulting from oxidative injury to and precipitation of hemoglobin in red blood cells

Exact source: MP:0011171

Members (5):
- Ahsp (alpha hemoglobin stabilizing protein)
- Eif2ak1 (eukaryotic translation initiation factor 2 alpha kinase 1)
- Mir144 (microRNA 144)
- Mir451a (microRNA 451a)
- Prdx2 (peroxiredoxin 2)
